GO term: glycine-tRNA ligase activity
Species: Rattus norvegicus
Database: Gene Ontology annotations
Description: Catalysis of the reaction: ATP + glycine + tRNA(Gly) = AMP + diphosphate + glycyl-tRNA(Gly).
Identifier: GO:0004820
Synonyms: glycyl-tRNA synthetase activity
Parent terms: is a aminoacyl-tRNA ligase activity
Aspect: molecular function
Evidence codes: IBA biological aspect of ancestor; IEA electronic annotation; ISO sequence orthology; ISS sequence or structural similarity

Genes annotated directly (1):
- Gars1 (glycyl-tRNA synthetase 1): enables, IEA; ISS; IBA; ISO
